# Hereditary Leiomyomatosis and Renal Cell Cancer

Organism: Rattus norvegicus
Source: Rat Genome Database disease ontology annotations
Evidence codes: ISO sequence orthology

Genes annotated directly (2):
- Fh (fumarate hydratase): ISO from OMIM; ISO from ClinVar PMID:11865300; ISO PMID:15937070; 1 more
- Ptch1 (patched 1): ISO from ClinVar PMID:25741868

Identifier: DOID:9005510
Synonyms: Cutaneous leiomyomata with uterine leiomyomata; HLRCC; Leiomyoma, hereditary multiple, of skin; LRCC; MCL; MCUL1
Parent terms: is a leiomyomatosis; is a Uterine Neoplasms; is a Skin Neoplasms; is a Hereditary Neoplastic Syndromes
